# ZNF891

Organism: Homo sapiens
Source: miEAA, miRTarBase mature

microRNAs (30):
- hsa-miR-1827
- hsa-miR-3190-5p
- hsa-miR-3192-5p
- hsa-miR-3622a-3p
- hsa-miR-3622b-3p
- hsa-miR-3664-3p
- hsa-miR-3926
- hsa-miR-3929
- hsa-miR-4433a-3p
- hsa-miR-4478
- hsa-miR-4649-3p
- hsa-miR-4695-5p
- hsa-miR-4722-5p
- hsa-miR-4768-3p
- hsa-miR-485-5p
- hsa-miR-490-3p
- hsa-miR-510-3p
- hsa-miR-510-5p
- hsa-miR-512-5p
- hsa-miR-548s
- hsa-miR-5690
- hsa-miR-665
- hsa-miR-6765-3p
- hsa-miR-6808-5p
- hsa-miR-6884-5p
- hsa-miR-6893-5p
- hsa-miR-7160-5p
- hsa-miR-7851-3p
- hsa-miR-7977
- hsa-miR-940
